Organism: Homo sapiens
Source: MSigDB 2026.2.Hs, GO molecular function

Members (21):
- AP1G2 (adaptor related protein complex 1 subunit gamma 2)
- LDLRAP1 (low density lipoprotein receptor adaptor protein 1)
- STON2 (stonin 2)
- AP2A2 (adaptor related protein complex 2 subunit alpha 2)
- HIP1 (huntingtin interacting protein 1)
- AP1S1 (adaptor related protein complex 1 subunit sigma 1)
- AP2B1 (adaptor related protein complex 2 subunit beta 1)
- AP2S1 (adaptor related protein complex 2 subunit sigma 1)
- AP3M1 (adaptor related protein complex 3 subunit mu 1)
- AP1M2 (adaptor related protein complex 1 subunit mu 2)
- AP1S3 (adaptor related protein complex 1 subunit sigma 3)
- AP1G1 (adaptor related protein complex 1 subunit gamma 1)
- AP1M1 (adaptor related protein complex 1 subunit mu 1)
- AP2A1 (adaptor related protein complex 2 subunit alpha 1)
- DAB2 (DAB adaptor protein 2)
- AP1S2 (adaptor related protein complex 1 subunit sigma 2)
- AP3M2 (adaptor related protein complex 3 subunit mu 2)
- AP2M1 (adaptor related protein complex 2 subunit mu 1)
- STON1 (stonin 1)
- AP4M1 (adaptor related protein complex 4 subunit mu 1)
- HIP1R (huntingtin interacting protein 1 related)

Gene list: GOMF_CLATHRIN_CARGO_ADAPTOR_ACTIVITY
clathrin-cargo adaptor activity
Exact source: GO:0035615
